Transcription factor: SMAD5 (SMAD family member 5)
Species: Homo sapiens
Database: ChEA3 tissue library, circulatory
Content: genes co-expressed with the factor in samples of this tissue

Co-expressed genes (300):
APPL1, CREB1, CUL5, ZYG11B, DPP8, RBM27, UEVLD, LTN1, UBE3A, MBNL2, CLOCK, CACUL1, TAOK1, PPP1R12A, MIB1, CHM, DICER1, DCUN1D4, TRIM33, PPP4R2, SP3, PPIP5K2, CHIC1, ZNF148, MED13,
SIKE1, CHD9, PRKD3, FER, SMAD4, BBX, ATF2, ANKRD26, POLK, MAN1A2, PANK3, PTAR1, PDS5B, METTL15, DNAJB14, RIF1, DNAJC10, CTDSPL2, FBXL3, PJA2, MFN1, GABPA, TASOR, CPSF2, XIAP,
CNTLN, MYO9A, ZHX1, CPLANE1, TBL1XR1, RBM12B, TMEM106B, CBR4, SBNO1, RAB11FIP2, NIN, APPBP2, VPS54, PPP4R3B, PTPN4, ARHGEF12, ACAP2, CCNT1, HAPSTR1, LRRC58, GNB4, SYNJ2BP, ZC3H11A, LIN7C, SOS2,
OXR1, GTF2A1, PRKAR1A, NUFIP2, SLC35A3, SECISBP2L, CEP97, DIS3, EEA1, PPM1A, ARL5A, ZNF24, ERCC6L2, RLIM, PHF20L1, EVI5, ANGEL2, ROCK2, MATR3, REST, KATNAL1, NCOA3, KLHL9, DMXL1, CFAP97,
UBXN7, VPS13A, HACE1, ARID2, RUFY2, SLF2, CAMSAP2, DCUN1D1, PIK3CA, ZNF252P, USP33, FBXL4, HCFC2, ANKRD13C, TMX3, LRP6, AKAP11, MIGA1, NPHP3, ZNF354C, ZNF638, MTMR9, NCKAP1, UBR2, WDR89,
ARFGEF1, MLH3, PCM1, FAR1, BTAF1, TMEM168, OPA1, CASD1, ZNF639, ZZZ3, ZDHHC17, ADAM10, EPS15, RUFY3, PLEKHA1, LRIG2, SUGT1, ZNF451, ERBIN, ATE1, ZBTB41, PIK3C3, BNIP2, ZMYM2, POLR2M,
IBTK, SPOPL, ZNF780A, SOCS6, SCYL2, ZKSCAN8, RBM26, ZBTB38, PIKFYVE, EFR3A, DPY19L4, DST, ZDHHC21, RHOT1, UBR1, KDM5A, USP45, XRN1, PHACTR2, CLASP2, MINDY2, THUMPD1, FEM1B, NDUFS1, USF3,
SNX13, APC, KATNBL1, LPGAT1, KLF12, STAM2, NHLRC2, DIAPH2, ZFYVE16, KIF5B, PGAP1, BLTP1, RC3H2, CRYBG3, EPM2AIP1, ZNF426, QSER1, ALMS1, SMC5, ZNF780B, ZC3H14, DCAF17, PEX1, DENND4C, KIAA1143,
SNAPC3, PRR14L, SMAD2, STRN, ZNF605, TNKS, NEK1, PUS7L, DBT, ZNF254, AP5M1, ZBED6, ZFX, ATG2B, PYGO1, ZNF626, STXBP4, SENP6, ATAD2B, USP46, ZNF37A, GK5, MANEA, SLC25A46, PURB,
PBRM1, SBF2, TULP4, HELZ, PHIP, TOP2B, TTC21B, PPP2R3A, RAB3GAP2, ZNF280D, DCAF16, TBCEL, MON2, MAGI3, TRIP11, NBEAL1, SESTD1, HECTD1, MIA3, PALS2, RPS6KB1, STAG1, TRAPPC11, DDHD2, ALG10B,
PPP1CB, ZBTB11, ZNF678, DDX6, LNPEP, ZNF510, FBXO3, FBXO30, MFSD8, MTX3, UBR5, MKLN1, LYRM7, MICU3, MTAP, VCPIP1, ZMYND11, SOCS4, CEP120, IFT80, ATRX, ZNF770, ABRAXAS1, ANKRD17, PPP6R3,
RASA1, ZNF12, ZNF322, TPR, RBAK, BRWD1, DENND6A, PURA, LATS1, WDR5B, PTEN, TMED8, CEP57L1, ZNF776, NAA25, FNDC3B, FAM199X, DAAM1, SREK1, TPP2, S100PBP, PIBF1, CDK13, COG5, BAZ2B
